PMC11769652-EHF2-12-250-s001.xlsx-Sheet1-ZEB1_ZEB1
Homo sapiens, Harmonizome dataset Rummagene Transcription Factor Associations 2026

Study: PMC11769652
Set type: transcription factor
Association: gene-transcription factor associations from automated text-mining of biomedical literature
Measurement: association by text-mining

Genes (999):
ABCB1 ABCD3 ABCG2 ABHD5 ACLY ACSL4 ACTB ACTBL2 ACTC1 ACTN1 ACTN4 ACTR2 ACTR3 ACVR1 ADAM10 ADAM17 ADGRE2 ADRM1 AGER AGO2 AGR3 AHNAK AHR AKAP8L AKT1
AKT2 AKT3 ALB ALDH1A1 ALDH1A3 ALDOA ALG3 ALG8 ALK ALKBH5 ALOX5 AMD1 ANLN ANO1 ANPEP ANXA1 ANXA2 ANXA5 APC APLN APOA1 AQP3 AR ARAF ARF4
ARID1A ARPC1B ARPC2 ARPC3 ASB6 ASIC1 ASPM ATAD2 ATF4 ATF6 ATM ATOH8 ATP2A2 ATP5F1A ATP5F1B ATXN3 ATXN7L3B AXIN2 AXL B2M B4GALNT2 B4GALNT3 BAG2 BAMBI BCAP31
BCL11A BCL2L1 BCL2L2 BEX1 BIRC3 BIRC5 BMI1 BMP2 BRAF BRD4 BTF3 BTK BTN3A3 BTRC C3 C7 CALM2 CALR CAMK2A CAMK2G CANX CAP1 CAPRIN1 CAPZA1 CAPZB
CARD10 CARD11 CAV1 CAV2 CAVIN1 CBX8 CBY1 CCDC88A CCL2 CCL21 CCN1 CCN2 CCN3 CCND2 CCNE1 CCNP CCR7 CCT7 CD109 CD151 CD163 CD24 CD274 CD44 CD47
CD59 CDC42 CDH1 CDH11 CDK1 CDK12 CDK2 CDK3 CDK4 CDK8 CDKN1A CDKN2A CDX1 CDX2 CEACAM5 CEBPB CEBPD CENPK CENPU CENPW CFH CFL1 CFTR CHD4 CHTOP
CLDN7 CLEC4G CLIC1 CLTC COG4 COL11A1 COL6A1 COMMD1 COMP COPA COPS6 CORO1C CPA4 CPT1A CRACD CRB3 CREB1 CRIPTO CSNK2A1 CT45A1 CTAG1B CTBP2 CTCFL CTNNAL1 CTNNB1
CTNNBIP1 CTTN CUEDC2 CXCL8 CXCR4 CYB5B CYP4Z1 CYSLTR1 DAPK1 DARS1 DAXX DAZL DBN1 DCAF6 DCLK1 DCTPP1 DDIT4 DDX19A DDX39B DDX3X DDX41 DDX56 DEPTOR DHX9 DICER1
DIDO1 DLAT DLK1 DLL4 DNM1L DNMT1 DNMT3B DNPEP DOCK7 DOT1L DPP4 DPYSL2 DROSHA DUSP2 DVL1 DVL3 DYRK1A E2F1 E2F2 E2F6 ECH1 ECM1 EED EEF1A1 EEF1G
EEF2 EFNA3 EGFR EGR1 EHMT1 EHMT2 EIF4A2 EIF5A2 ELAPOR1 ELAVL1 ELK3 EMD EML4 ENG ENO1 ENPEP EP300 EPAS1 EPCAM EPG5 EPHA2 EPO ERBB2 ERCC1 ERCC4
EREG ERLIN1 ESM1 ESR1 ESR2 EZH2 EZR F3 FAM81A FAS FASN FAT1 FBL FBP1 FBXL2 FBXO11 FBXW7 FGB FGF2 FGF20 FGF4 FGFR1 FGG FKBP5 FLII
FLNB FNDC3B FOLH1 FOS FOXA2 FOXF2 FOXK2 FOXM1 FOXO1 FOXO3 FOXP3 FOXQ1 FPR2 FRK FSCN1 FSCN2 FSTL1 FTH1 FTO FUT1 FUT8 FXR1 FZD4 FZD5 FZD6
FZD7 G6PD GAB2 GABRP GAPDH GAPDHS GATA2 GATA3 GATA6 GCM1 GDF15 GIPC1 GJA1 GJB2 GJB6 GLI1 GLI2 GLI3 GLS GNAS GNB1 GNL3 GPD2 GPNMB GPRC5A
GPX1 GPX3 GPX4 GRHL2 GRIA1 GRK2 GRN GSK3B GSN GSTP1 H1-4 H1-5 H2AC4 H2AZ1 H3C1 HDAC1 HDAC11 HDAC2 HDAC3 HDAC7 HERC2 HES1 HGF HHIP HIF1A
HIPK2 HK2 HLA-C HMGA1 HMGA2 HMGB1 HMMR HMOX1 HNF1B HNF4G HNRNPA1 HNRNPA2B1 HNRNPC HNRNPD HNRNPH1 HNRNPK HNRNPM HNRNPU HOXA11 HOXB2 HOXD13 HRAS HSP90AA1 HSP90AB1 HSP90B1
HSPA1B HSPA5 HSPA8 HSPA9 HSPB1 HSPD1 IBSP ICAM3 ID2 ID4 IDH1 IFI27 IFI44L IGF1 IGF1R IGF2 IGF2BP1 IGF2BP3 IKBKB IKZF1 IL10 IL11 IL17A IL17B IL17RB
IL20RA IL22 IL22RA1 IL32 IL33 IL6 IL6R IL6ST ILF3 ILK IMMT INPP4B INS IQGAP1 IRAK1 IRS1 ISG15 ITCH ITGA3 ITGA5 ITGA6 ITGA7 ITGA8 ITGAV ITGB1
ITGB3 ITPR3 JAG1 JAK2 JARID2 JMJD8 JUN KAT2B KCNN4 KCTD12 KDM1A KDM2A KDM3A KDM4C KDM5B KDM6A KHDRBS3 KIF11 KIT KITLG KLF12 KLF2 KLF4 KLF5 KLF9
KLHL22 KMT2A KMT5A KRAS KRT1 KRT10 KRT13 KRT14 KRT17 KRT18 KRT19 KRT2 KRT5 KRT6A KRT6B KRT7 KRT8 KRT9 L1CAM LAMTOR3 LCK LCN2 LDHA LEF1 LETM1
LGALS1 LGALS3 LGR5 LIF LIMA1 LIN28A LIN28B LMNA LNX1 LOXL1 LPCAT1 LRP6 LRRFIP1 LRRFIP2 MACC1 MACROH2A1 MAD2L1 MAFB MAGEA3 MAOA MAP1LC3A MAP3K3 MAPK1 MAPK3 MAPK8
MBD6 MBNL1 MCAM MCTS1 MDM2 MEIS1 MEIS2 MELK MET METTL3 MGP MICU1 MLLT3 MMP10 MOAP1 MOG MRPS18B MRTFA MSI2 MT-CO2 MT1G MTAP MTDH MTOR MTSS1
MUC1 MUC15 MVP MYC MYH10 MYH14 MYH2 MYH7 MYH9 MYL12A MYL6 MYL6B MYL9 MYO1B MYO1C MYO1E MYO5A MYO6 MYOF NACA NANOG NANOGP8 NCOA1 NCOA3 NDRG1
NEDD4L NEFL NES NEU2 NEXN NFAT5 NFE2L2 NFIX NFKB1 NGF NLK NME1 NME2 NODAL NOTCH1 NOTCH2 NOTCH3 NPM1 NR2E1 NR2F2 NR4A3 NR5A2 NRAS NRBP1 NRP1
NT5E NTN1 NTNG2 NUCLEOLIN NUDT1 NUSAP1 OLFM4 ONECUT2 OR51E2 ORAI1 OTUB1 OVOL2 P4HB PA2G4 PABPC4 PAK1 PARK7 PARP1 PARP3 PARP4 PCDHGA9 PCGF1 PCLAF PCMT1 PCNA
PDCD1 PDCD4 PDE2A PDGFA PDGFRA PDGFRB PDHA1 PDHX PDIA3 PDK4 PDZD7 PER2 PFKFB3 PFKFB4 PFKP PFN1 PFN2 PGAM1 PGF PHB1 PHB2 PHGDH PIAS3 PIGR PIK3CA
PIK3CB PIM1 PIM3 PIMREG PIN1 PKM PLA2G2A PLAGL2 PLAU PLD2 PLEC PLK1 PODXL POFUT1 POSTN POU5F1 PPA1 PPARD PPARGC1A PPIA PPIB PPP1CA PPP1CC PPP1R12A PPP1R9B
PRDM1 PRDM14 PRDX1 PRDX2 PRDX3 PRKCE PRKD1 PRKDC PRMT1 PRMT5 PROK2 PROM1 PRPS1 PRPS2 PRRX1 PSMA2 PSMD10 PSMD14 PSMD2 PSMD4 PSPC1 PTBP1 PTCH1 PTEN PTGES
PTGS2 PTK2B PTK7 PTN PTPRC PTPRK PTTG1 PUM2 PYGB QKI RAB11B RAB1A RAB37 RAB39A RAC1 RAC3 RACK1 RAD23A RAF1 RALB RALY RAP1B RARA RASAL2 RASSF1
RB1 RBCK1 RBL1 RBL2 RBM38 RBP1 RBPJ RCOR2 RDX RECK REG4 RELA REST RETN RFC4 RHOA RIGI RIPK2 RNF128 RNF220 RNF41 RNH1 ROCK1 ROR1 RORB
RPL10 RPL10A RPL11 RPL12 RPL13 RPL13A RPL14 RPL17 RPL18A RPL19 RPL22 RPL23 RPL23A RPL24 RPL26 RPL27 RPL27A RPL28 RPL3 RPL30 RPL31 RPL35 RPL35A RPL4 RPL5
RPL7 RPL7A RPL8 RPL9 RPLP0 RPN1 RPN2 RPS11 RPS12 RPS13 RPS14 RPS16 RPS19 RPS20 RPS25 RPS26 RPS27A RPS3 RPS3A RPS5 RPS7 RRM1 RSPO2 RUNX2 RYK
S100A10 S100A11 S100A4 S100A9 S100B SALL1 SALL4 SATB2 SCD SDCBP SEC62 SEMA3F SENP1 SERPINA3 SERPINE2 SERPINF1 SETD5 SFPQ SFRP1 SFRP2 SFRP4 SH3GL3 SHH SHOX2 SIK2
SIRT1 SIRT2 SIRT3 SIX1 SIX6 SLC16A3 SLC25A1 SLC25A22 SLC25A3 SLC25A5 SLC2A3 SLC34A2 SLC38A2 SLC7A11 SLC7A5 SMAD2 SMAD3 SMARCA4 SMARCC1 SMO SMURF2 SNAI1 SNAI2 SNRPB SOCS3
SOCS6 SOD2 SOHLH2 SOX12 SOX15 SOX2 SOX9 SP3 SP7 SPC25 SPOP SPP1 SPRED2 SPTAN1 SPTBN1 SQOR SRC SREBF1 SRF SRGN SRSF3 SSBP1 SSR4 ST3GAL4 STARD13
STAT1 STAT3 STK11 STK3 STK4 STUB1 TACC3 TAFAZZIN TARDBP TAS2R10 TAS2R8 TBL1XR1 TCF3 TCF4 TCF7 TCF7L2 TCL1A TCOF1 TCP1 TDO2 TERT TET1 TET2 TET3 TEX10
TFAP2A TFAP2C TFAP4 TFCP2 TFDP1 TFRC TGFB1 TGFBR1 TGFBR2 TGM1 TGM2 THBS1 THY1 TIE1 TIMM50 TIPE1 TLR4 TM4SF1 TMED10 TMEM119 TMOD3 TMSB4X TNC TNF TNFAIP1
TNFRSF11A TNFSF11 TOP1 TP53 TP63 TPM1 TPM2 TPM3 TPM4 TRABD TRAF2 TRAF3 TRAF4 TRAF6 TRAP1 TRIB3 TRIM17 TRIM2 TRIM21 TRIM24 TRIM27 TRIM28 TRIM37 TRIM8 TRMT1
TSC1 TSC22D4 TSPAN15 TSPAN5 TSPAN8 TUBA1A TUBA1B TUBB TUBB3 TUBB4B TUFM TUFT1 TUG1 TUNAR TUSC3 TWIST1 TXNIP U2AF2 UBC UBE2O UBE3C UBR5 UCHL1 UCHL5 UGDH
UPF1 USF1 USP1 USP11 USP13 USP14 USP17L2 USP21 USP22 USP37 USP4 USP47 USP7 USP8 VANGL1 VASP VDAC1 VDAC2 VDR VEGFA VIM VPS53 VTCN1 WEE1 WIF1
WNT1 WNT10B WNT3A WNT5A WNT7B WWOX WWP1 WWTR1 XBP1 XRCC5 XRCC6 YAP1 YBX1 YBX2 YWHAQ YWHAZ YY1 ZC3H13 ZEB2 ZFP42 ZG16 ZIC5 ZMYND8 ZNRF1
